Kinase: RAF1 (Raf-1 proto-oncogene, serine/threonine kinase)
Organism: Homo sapiens
Source: KEA3, PhosphoSitePlus 2021 library
Content: substrates from PhosphoSitePlus

Substrates (7):
- BAD (BCL2 associated agonist of cell death)
- EEF1A2 (eukaryotic translation elongation factor 1 alpha 2)
- KLF10 (KLF transcription factor 10)
- MAP2K1 (mitogen-activated protein kinase kinase 1)
- MYC (MYC proto-oncogene, bHLH transcription factor)
- PPP1R12A (protein phosphatase 1 regulatory subunit 12A)
- RAF1 (Raf-1 proto-oncogene, serine/threonine kinase)
